# 7,8-Dihydro-7-hydroxy-8-S-glutathionyl-benzo[a]pyrene

Organism: Homo sapiens
Source: Harmonizome dataset HMDB Metabolites of Enzymes
Set type: metabolite
Association: protein-metabolite associations by manual literature curation
Measurement: association by literature curation

A glutathione derivative in which the hydrogen of the side-chain thiol function of glutathione is substituted by a 7-hydroxy-7,8-dihydrobenzo[pqr]tetraphen-8-yl group. (Chemical Entities of Biological Interest Ontology, CHEBI_34479)

Genes (19):
GSTO2 GSTM4 MGST1 GSTA5 MGST2 GSTT1 GSTO1 GSTM1 GSTM2 GSTA1 GSTT2B GSTP1 GSTM3 GSTM5 GSTK1 GSTA2 GSTA3 GSTA4 MGST3

Link: http://www.hmdb.ca/metabolites/HMDB60423
